carbohydrate binding
Gallus gallus, Gene Ontology annotations

Binding to a carbohydrate, which includes monosaccharides, oligosaccharides and polysaccharides as well as substances derived from monosaccharides by reduction of the carbonyl group (alditols), by oxidation of one or more hydroxy groups to afford the corresponding aldehydes, ketones, or carboxylic acids, or by replacement of one or more hydroxy group(s) by a hydrogen atom. Cyclitols are generally not regarded as carbohydrates.

Identifier: GO:0030246
Synonyms: sugar binding
Parent terms: is a binding
Child terms with annotated genes: polysaccharide binding (15); monosaccharide binding (39); oligosaccharide binding (8); calcium-dependent carbohydrate binding (1)
Aspect: molecular function
Evidence codes: IBA biological aspect of ancestor; IDA direct assay; IEA electronic annotation

Genes annotated directly (4):
- CLEC19A (C-type lectin domain containing 19A): enables, IBA; IEA
- GUSB (glucuronidase beta): enables, IBA
- NRCAM (neuronal cell adhesion molecule): enables, IDA PMID:2045418
- SPINK7 (serine peptidase inhibitor, Kazal type 7 (putative)): enables, IDA PMID:6930851

Genes annotated directly: enables, IEA (135):
PKD1 CLEC3B COLEC11 COLEC10 SELP YLEC17 FAM3D MAB21L2 CLEC3A EVA1A FBXO2 ADGRL2 LGALS1A LGALS3 YLEC50 GALNT9 YLEC12 MRC4 VCAN PKD1L2 DGCR2 LGALS1B PGR2/3 CALR GFPT2
LMAN2L CNTN2 BCAN ERLEC1 CLEC18 REG4A THBD CD72 EMC7 OC17 SFTPA2 PTPRB NCAN MGAM MRC3 MBL2 A0A8V0XS33 LOC427400 PM5 GALNT6 PRPF19 YLEC8 PLA2R1 EPM2A BLEC3
MAN2A1 LOC415478 MAN2A2 A0A8V0XA14 MAN2C1 LMAN1L A0A8V0XE51 GALNT7 FREM1 MRC5 PTPRQ LOC121106949 SIIL EVA1C LGALSL2 EVA1CL CEMIP YLEC53 GALNT10 CHODL CD72L1 ATRN GALNT16 YLEC48 BLEC2
FAM3C GALNT1 LMAN2 BLEC1 SFTPA1 COLEC12 LY75 GFPT1 GAA2 A0A8V0X6W5 YLEC62 LOC769174 GALNTL6 LOC771876 GALNT14 CEMIP2 GANC CLEC14A CNTN1 AIM1 STBD1 MAN2B2 GALM A0A8V0XBJ8 CRYBG3
GALNT13 SELE GAA ACAN GALNT11 CD72L2 YLEC46 KLRM1 ATRNL1 LOC121113327 A0A8V0X4T0 LOC121113331 LOC428421 LGALS2 GALNT3 MLEC A0A8V0X6W0 SI LOC101747821 GALNT2 POMGNT1 ADGRL3 GALNT12 WBSCR17 COL9A1
REG4B A0A8V0XU73 GALNT15 GPCPD1 FAM3B LOC121113333 CD93 MRC2 A0A8V0X4K5 CD34

Genes annotated directly: enables, IEA; IBA (4):
- LOC396477 (hepatic lectin)
- GRIFIN (galectin-related inter-fiber protein)
- LGALSL (galectin like)
- LGALS8 (galectin 8)

Further genes annotated to more specific terms (43):
LOXL2, OGFOD2, SLC2A14, HK1, ALPK1, P4HTM, AGL, CHID1, ENPP2, EGLN3, PLOD1, A0A8V1AGA3, PHYH, A0A8V0Y9D4, PFKL, P3H3, PPP1R3A, GINS4, ALDOB, CLN5, ENDOU, OGFOD1, P4HA2, PYGL, HK2,
PFKM, P3H2, GCK, EGLN1, P3H1, GPI, P4HA3, KHK, LOC121111712, GALK1, PTX3, VTN, PLOD2, IGF2R, HKDC1, HK3, P4HA1, PPP1R3D
